# MECOM (MDS1 and EVI1 complex locus) (part 2 of 3)

Organism: Homo sapiens
Source: TFLink, small- and large-scale evidence

Targets, continued:
ACBD4, MRTFA, GABBR1, STEAP4, IFNGR1, PAG1, TMEM177, EXOC7, MTIF3, MKRN1, USP32, TPCN1, MPRIP, FTCD, PHKA2, ALDH5A1, UGT2B7, BORCS8, RBAK-RBAKDN, NSUN6, KLHDC8B, ADAMTSL2, CCNL1, GATM, MAP2K5,
PARP1, PRIM2, PGAP4, SULF2, ETS1, IGLV3-25, CLCN3, DPH5, AKAP10, GALK1, LEMD1, SIRT7, DNTTIP1, ZDHHC17, KDM1B, HELZ2, CFAP99, BLOC1S4, SART3, UCP1, PFKM, SRFBP1, KRABD5, NUTM1, ZNF70,
AFG1L, FBXW7, PDE4DIP, TTYH1, URM1, HK2, NCAPG, TERF2, CFAP20, FUBP3, ZDHHC12, CDC42EP2, MBOAT7, NUSAP1, CD320, ZNF250, RAB18, SNRPN, MCRS1, SEC22A, LRRN1, SPATS2, TDP1, POLR3B, UBXN11,
TP53I3, SPATA2L, ZNRF2, SAMSN1, MARCHF5, RAB9A, HELZ, SSBP3, LANCL2, CALM3, SEC14L2, PACS2, PGRMC2, YARS1, MAP1LC3B2, MKKS, ZP3, ERCC6L2, GOLPH3L, NACC1, ZFP36, ERI1, C1orf21, GATA2, SRSF4,
C17orf75, PDLIM5, PROSER3, BORA, FMN1, ROCK1, UPK3BL1, DLX1, PPP2R5A, PIK3CG, TNNI2, FERMT3, CHD4, BTK, TMA16, USP42, TMEM106C, CAPN8, USP24, CEP104, LRP6, RNF20, TNNT1, CFAP53, UBE2D4,
PPP2R3B, HMGA2, ANKRD33B, ACAD10, SDHAF2, PSMG1, MIER1, BABAM1, CCDC9B, E2F4, STK11IP, REEP4, LUC7L2, AMIGO2, PUF60, SLC7A10, IL13, GLI4, CCNG1, HNRNPL, POM121C, SLC20A1, FAM117B, PLK3, POLR2I,
CDK1, TRPM6, BCL11A, MON1B, HSD17B3, DNAAF4, SLC49A4, PCYT1B, NOA1, DDX17, ATG13, ECI1, EIF4ENIF1, PRKD3, EPB42, PPP6R1, CHST12, TFB2M, ZNF707, CCDC83, AIFM2, POLR1D, TAF1B, PKMYT1, LETM1,
CSNK1G2, MCCC1, MTR, CXCR3, AFF4, ZNF568, COQ5, RRM2B, RYK, TPM3, TRAPPC9, TCF12, PIF1, MSH6, ARPC2, ETV3, CLHC1, TRPS1, DBP, LRP8, TNIP3, RFX3, NABP1, TTI1, LSG1,
ITPRIPL1, TICRR, CHAF1A, KPNA1, ERO1A, FAM53A, PTPRE, HSPA9, GRIN2A, ABCA3, CYP4V2, SCFD2, HERPUD1, NAA80, KCNB1, LATS1, EFCAB13, CEP170, MOV10L1, PCED1B, OGA, TCP1, HGFAC, PTER, LENG8,
CDC14A, CFAP97, PRPF40B, ADGRG3, CTHRC1, RLBP1, ANGPT1, PGD, GRK1, SMIM30, ZZZ3, WDR55, SNCA, CLDN12, TSPYL1, CENPS-CORT, ANKRD62, PRDX6, SCPEP1, WIF1, PTBP1, U2SURP, ABHD2, GMIP, RNF145,
TMEM53, DERA, KPNB1, GRB2, CYP20A1, ELOVL5, TAF1, PPP3R1, FASTKD5, CCDC18, ENO1, B3GALT4, PROCA1, PDCD11, CRIP1, FBXO7, PSORS1C1, PRMT9, DEPTOR, TMX3, SIRT1, TRAV14DV4, ARL6IP4, POU2F2, IGLL5,
ME3, C1orf159, CEP95, RAI14, MTMR14, FCER1G, LIPT2, AP4M1, HM13, EXOSC7, SEPTIN10, BYSL, NR4A3, VPS72, FAM241B, ACOT8, SIRT2, LMNA, DNASE2, PCNA, ZCCHC2, FAM3A, RPL11, ANKRD22, CIMAP1C,
SLC75A1, TRIM73, BTRC, VSIR, SFT2D3, SLC66A1, SPEN, CMAS, PDE8B, ZNF100, RXRB, PUS10, HTR4, CIAO1, PREX2, PLEKHJ1, ZNF541, NOG, GTF2I, TIGD7, NFE2L2, PYGO1, HMBOX1, ZNF2, PABIR3,
ZNF230, EXOSC8, TPP1, CXCL16, GEN1, PKIB, MRPL51, ARL17A, EVA1B, CDCA7L, GALE, USP22, SETD2, GGNBP2, DEPP1, HDAC5, RNF180, RBM12B, ZNF784, LRRC4, ITGB4, SLC30A9, DENND4C, ZNF620, PRB3,
TBX18, DRC9, MATK, PET117, OCSTAMP, PFKP, CHURC1, ARID4B, POMP, P2RY10, BTG2, UBFD1, LCN15, CPEB1, WASHC2C, ETNPPL, DNASE1L1, TULP1, AKR1A1, DNAJC17, MED26, APCDD1, MYO15B, POFUT4, ZRANB3,
SLC15A3, KCTD10, ARL13B, CASP10, LSM14B, IKBKE, ZCWPW2, CIB3, CCDC121, RAB5A, BRAT1, NDUFA12, SUMO1, COG8, C20orf203, RAP2C, MPO, CNOT1, LGMN, TRBV11-3, RNF111, TUFM, NHEJ1, SLC25A27, PTPRO,
ARL6IP6, NPHP3, ATRAID, EML2, BNIP3, EMC3, PHPT1, EML4, PIMREG, CROT, TMEM128, GALNT1, GP6, PTHLH, UPP2, EYA3, CCSER1, KIF25, ALG14, USP6NL, RFX1, SSPOP, EED, RAD9B, GTF2F1,
ABCC3, NAV3, GOLGA2, ELAPOR2, EML5, MASP2, ARSA, TMEM106B, RPL18A, IFRD1, IP6K2, SSH1, NPEPPS, SLC35B2, EMC7, CYBRD1, RAD9A, SEPTIN2, DCAF6, UQCRH, MTRF1, ESPL1, MAD2L1BP, SMNDC1, ZNF219,
CBFA2T2, FBXO48, USP40, NME2, FEM1B, RILPL1, RASIP1, CCNE2, SLC1A2, LYL1, NEK6, FAM20C, MSRB2, CHRNA3, RNF185, TMEM214, SMC2, TCEANC, ARHGAP24, PRKCG, CDK5RAP3, AMACR, FAM81B, CYB561, MCL1,
ATOSA, MAST4, TRAPPC2B, ZNF596, PIAS3, CATSPER1, LIN28B, ADSL, AGRN, QRICH1, PDHX, TRUB1, SDHAF1, ZNF75A, SLC25A4, BMP1, ZSCAN32, MTHFD1L, ZNF564, AFG2B, ZNF574, CYFIP2, PFAS, LOXHD1, TNFSF15,
LNP1, ULK3, TMEM106A, OSBPL3, SHMT2, ATP5F1B, FSIP1, BCCIP, AZIN1, NUDT14, PLEKHF2, PAQR4, GNL2, SLC25A16, CHSY1, HEMGN, BAIAP2, TBCA, KCNE3, IFT56, OGG1, ITIH3, STMP1, TCHP, MED10,
SUB1, GRIPAP1, TOP3B, TENM4, DCAF5, IGFLR1, SLIRP, TRIM28, ARHGAP31, CIP2A, ZNF780B, CBX4, ZMYND15, CPQ, EVL, ARAP1, TRAJ45, MICU1, JAGN1, ZBTB34, ZNF706, MEGF9, SEC61G, RBM10, H2BC4,
TYRP1, GLRX, ZYX, ARNT, TXNL1, CD69, CCDC122, TUFT1, TSPAN3, MMP28, ADAMTS7, ZNF286A, IMPDH1, CDH7, APMAP, ADM, CFAP184, ZNF169, EIF4A1, SMAP1, FTSJ3, ZCCHC9, PPFIA2, LIMD1, H2BC17,
CFAP276, ABHD14B, RP9, TEF, ELF1, NCALD, PIGB, DR1, RPL30, TLR6, SLC35G2, DNAJC7, GPT2, IGFBP2, BRD3OS, GCK, CASP3, GIGYF2, GJC1, SIRPB2, KLHL18, IL16, OTX1, NANS, KIAA0930,
INPP5D, TOR1B, TP53INP2, PFN2, OGT, STARD7, STK40, ARHGAP27, STAMBPL1, ZNF786, AP1G1, KIF20A, PGAP1, ZNHIT3, VSTM2B, EEPD1, RAC2, SHB, ZMYM3, NOP2, HPS3, SIGLECL1, LRRC27, OSCAR, PPP4R1,
RO60, RASSF6, EZH1, POLDIP2, MYO1A, FCRLB, WRNIP1, C2CD3, AP4B1, GINS4, RSPO2, MXD4, DPAGT1, FBXO6, RBIS, COL13A1, SH3GLB1, KLHL8, PNRC1, B3GNT8, WDR37, ZNF195, MMP10, NUBPL, TMEM209,
CHMP4A, MICB, SACK1E, MEX3C, DHRS9, ZNF76, ARHGAP18, NDUFAF4, NDUFA8, ELAC2, CCNG2, RBM33, RBM3, ARHGAP45, ARFGAP1, SLC26A2, DPF1, SLC40A1, NHSL2, OLR1, B3GALNT1, TRAPPC13, P3H1, HNRNPH2, CSNK1A1,
ALKBH3, CRADD, PLCXD1, RASSF2, AANAT, FLVCR2, FAM234A, ZC3H12D, PI4K2B, SH3PXD2B, DIAPH3, RPL29, INMT, DCTN5, BANF1, RUSF1, TMEM184C, TRAF6, MELK, DHX35, FAM167A, NBEAL2, ACIN1, TMEM87B, F8,
FBXW5, EIF4E, ZBTB35, PFDN4, ADNP, GSTM2, UBE2F-SCLY, FEN1, TRGJP1, ABHD3, KLHL42, DEDD2, CMC1, CDC42BPA, PRSS57, RAF1, POLI, SIPA1L1, GLE1, CCRL2, C6orf62, ANAPC16, SH2D6, LRWD1, NFE2L1,
USP34, THSD4, UBE3C, PLEKHA6, VPS28, ATP1B3, PPFIA4, CFAP263, IFIT2, IST1, LARP1B, PRPF8, CC2D1A, BRD9, SURF1, TMEM248, PCOLCE, LRCH1, PRR5L, TRAJ61, NIPAL1, PEF1, DNM2, STRBP, GPCPD1,
ZNF277, MCM2, UPF2, MRPL34, KAZALD1, PRKCQ, TMCO6, THRAP3, ANKRD44, ZC3H6, CA11, LRRC41, KDM6A, PRC1, RER1, COQ6, PLCB4, ZSWIM3, SLC39A4, ENOSF1, ATP5MGL, IPCEF1, UBE2T, CCDC171, CLEC2D,
SLTM, TMEM18, RNPC3, CEMIP2, ADCY4, ATF5, ELP3, COX5B, RNF149, ARL6IP5, HMBS, THAP6, SF3B5, SMAD3, TSTD2, CANT1, ST3GAL6, GIMD1, CD55, FAM135A, PEX1, LGR6, NEURL4, IL3RA, SLC36A4,
STKLD1, NDUFB7, DNALI1, CCDC28A-AS1, KLHL35, STAMBP, PRMT1, STRADB, EP300, THOC3, ABCG1, ATP6V0B, ILKAP, XPNPEP1, ICMT, SEC23IP, HLCS, TTC34, ZNF530, N4BP1, KDM7A, FZD2, CD34, IL7, MYBPHL,
TRIAP1, RAB24, PMPCB, SERINC1, POLD4, SCOC, CARD16, GNPTAB, DAPK3, LARS1, CECR2, BCAP29, COA4, LNX2, SDHD, APAF1, PRP4K, LYVE1, KISS1R, CPSF4, ZNF576, RPS5, PCBP2, LRRC8E, CRIPT,
CARMIL2, CEP126, RNF152, GFER, PIGP, SIGLEC5, MKNK2, ZNF438, TMEM9B, VCF1, ZNF24, SUPT7L, ATP8B2, WDHD1, ZFAND2A, GTF2F2, NDUFB3, TRIM56, RIMS2, ZNF248, MITF, SLAMF7, OR2T10, IDH1, ITGAV,
VMA12, MKNK1, SGPL1, MCM6, ARMC7, RPL36A-HNRNPH2, MALSU1, PPIL3, UBE2I, DCAF10, TSEN2, MRPS16, ITPA, CLPTM1, ACP1, RIT1, TGFB2, THSD1, UGGT1, CD226, ZNF136, CROCC2, RBM15, TM7SF2, CISD2,
ZNF773, TESPA1, UBB, INTS6, IFT74, RPL36A, PSMC2, IRF3, TRAPPC3, MS4A5, DZANK1, TAF7, SLCO3A1, PLEKHA8, SENP2, SYPL1, ZBP1, LAIR2, CTSV, UXS1, FYTTD1, THSD7B, NAXD, PLSCR3, MDH1B,
ZNF101, OSGIN2, CDS2, FUT6, VDAC1, ASCC3, PTX3, ZACN, ACTR6, ATP8B3, WDR82, MRPS26, BUD31, HIKESHI, NSD3, STMN4, FRAT2, UBA7, ACYP2, CTNS, GPR146, GPATCH8, KLHL12, WHRN, SAMD4A,
IMPACT, CLVS1, ZNF696, TATDN1, PTPN1, CENPT, GANC, FUS, MLF2, DNASE1L3, ZNF837, NMI, CIAO2B, APPL1, ATXN1L, KIFC1, FAM124B, TSR1, PXN, WDR54, FTH1, APBB1IP, ALG1L2, CTBP1, ZNF282,
CCDC34, REPS1, ZCCHC17, RGS9BP, STK16, NUDT4B, GADL1, FOXO4, NRF1, SIN3B, MT2A, INHBE, LINC02881, PECAM1, ABCB5, SPAG4, VRTN, HEXD, TPRA1, KDM5C, JAK2, ANKRD53, TMEM45A, SHOC2, ERGIC2,
ABCD3, PHTF1, LYPLAL1, LRPPRC, ZNF846, RNF181, LARP7, SRPK3, STRA6, ZNF714, PTPRK, LBHD1, HSPA14, DYRK4, FAAP100, RPL22, VTA1, VAT1, ARF6, DCTN1, SCLY, DRAM1, NUP58, TMEM64, RPL41,
GINS3, DMXL1, RRP8, KIF1B, RPL14, PTK2B, TRIP4, PRAME, ZCCHC4, ACVR2A, PAWR, TPP2, SEPTIN5, CCNYL1, PSEN1, PDE4B, SMPDL3B, PLEKHM1, CNOT11, ZNF639, C2orf76, DDX19A, BMP6, CENPM, TIGD1,
STMN1, ZNF74, PUS7L, RLIM, CHEK2, INTS5, POLD3, SWSAP1, ZNF692, SNRPD2, KIAA1671, SLIRP-OT1, ERCC5, KCNK3, POLR2M, USP45, PTPMT1, PIGH, STX6, RBMXL2, HCN3, PIWIL4, PDIA5, LRRC49, ACHE,
FAHD2A, ITGAM, COQ10A, IGKV2D-30, SCAP, RTL10, ACADM, GNB5, RPGR, UPF1, WDR53, ERCC1, D2HGDH, GNB1, CXCR2, CCND2, DCTN6, C8orf33, CARS1, ZHX1, RPUSD4, C1QTNF5, SESN1, PPME1, PDCD6,
DACT1, TOR2A, AGFG1, SLC25A14, SCD, CUL9, ERAP1, CFAP52, TMEM87A, FPGS, PARN, E2F3, SHLD3, POP4, MLANA, CCNT1, F5, SLC26A9, GABPB1, GZMA, RNF19B, TSNAX-DISC1, AIG1, IFNAR1, EMC9,
AXL, PSMA6, FLII, CCDC126, FOSL2, UBE2H, USP27X, OR2V2, NEMF, TMEM229B, GAS2L3, CEP43, MC5R, LDB1, DOK3, SAC3D1, XYLT1, ANAPC13, DUSP5, PAXIP1, CABP1, IFITM2, ZBTB48, C9orf72, ARHGAP25,
CCR7, MXI1, CFAP57, TRAP1, ATP8A1, XRCC4, CNTN2, RSRC1, PCMTD1, SDF2L1, ZC2HC1A, RPS29, RAB10, NDUFAF3, TRAV8-2, H2AZ1, IL21R, LDAF1, GPD2, UBL7, NR2C1, KMT2D, ANAPC7, CREB3L4, SFXN5,
KHDC4, WDR73, VILL, TXNDC11, NACAD, CAPZB, TMEM94, PELP1, EPC2, KIF17, ZNF687, OTULIN, CUL4B, ABLIM1, AKAP12, ZGRF1, SAE1, RNFT1, MDP1, TEFM, MRPS5, HNRNPA1, C19orf73, SLC67A2, RBM18,
VSTM5, PITPNM2, KBTBD7, SEC22B, ZNF823, FOXP4, CEP120, SLC25A3, ELOVL1, SLC25A6, PRMT3, N4BP2L2, BCR, SIRPB1, PIK3CB, RAB29, ATP2B1, CENATAC, ADRA2A, MYBBP1A, MORN1, POFUT3, AP2B1, PLEKHA5, CD2BP2,
NF1, SYF2, PIK3R3, TERB1, ZC4H2, ANLN, TRIM40, ZNF334, CDK11B, TTF2, MRTFB, WDR7, TRAJ7, ZSWIM9, CCT6B, ANKRD36, SLC2A3, WDR24, TOGARAM1, USP12, KIAA1143, VPS37B, METAP1D, RPS15, DSCC1,
ITGA7, ZKSCAN2, ACVR1C, CCL28, BCL7A, ORAI1, ARHGDIA, TNNI3K, MX1, ZNF555, NEK10, IMPA1, FZD7, MYOM1, B4GALT4, GAA, CHPF2, F11R, ATP5MC2, CSNK2A1, SARS1, UNC93B1, HOOK2, TMX4, ANKRD13C-DT,
FMO5, TXLNA, TGIF1, SH2B1, COG4, FAM81A, ADIPOR2, ACTR3, UBE2O, MRPL54, TIMELESS, UVRAG, SUCO, ZNF215, RPS27, KHDRBS2, STK25, COA3, YPEL2, GOLM2, KCNQ2, SH2D7, CLDN7, HPSE, ANKFY1,
ZNF646, DYNLT4, SUGT1, HPS6, ICAM5, ARHGAP4, EVC, B3GAT3, CCT5, ZHX1-C8orf76, STUB1, DIAPH1, CCDC92, H2BC18, TRIM23, PPM1B, RALA, DHRS11, PNPLA6, GOLGA1, MRFAP1L1, WDFY3, WWC3, MMP2, DPM2,
DDX54, SAXO1, BTBD1, ZSCAN31, PEAK3, ZNF789, MTNR1B, WDR59, BIN1, SPACDR, NAPG, EMG1, CGAS, IPPK, PARP12, ARFIP1, SMIM7, SPC25, ELL, RUFY4, SYDE2, DCSTAMP, CRTAP, TMCC3, KDM1A,
ERICH5, XAB2, MAP1A, ZBTB2, TOR4A, SOWAHC, MRPL22, FANK1, DLEC1, DACT3, UBN1, DNAH14, SLC36A1, FCGRT, CSPP1, TIA1, CFAP61, FBXO24, GALNT5, CXCR1, HACD2, KHDC1, RSAD1, COA5, ZMIZ2,
TRIM52, CHORDC1, USP50, THY1, RAVER2, CENPL, NIT1, FAM133B, GK, SATB2, KIAA0319L, MNT, CEBPE, AOPEP, SLMAP, NSD2, WDR17, KNCN, ZNF703, PPM1D, SLC30A1, CRLF3, UNC13C, EPAS1, TBK1,
LILRA5, CHSY3, KCNC4, CELF2, AAGAB, EPCAM, ABI2, PANX2, POMGNT1, AIP, PHOSPHO1, ITGA9, FBF1, PIM1, NECAP1, NPM3, FOXN2, RHOQ, SKP2, MBTD1, METTL5, EIF2B3, DMTN, NLRP12, SAMD3,
IRAK4, ACAP1, NOS3, MPV17L2, ARHGAP19, SGSM2, YIPF2, AADAT, SPINT1, BCLAF1, CELA3B, SAP30, NKIRAS1, AP2M1, RPL22L1, TMEM126A, GET3, RPN1, SLC43A1, SAV1, PARD6B, MAN1B1, DAPK2, NISCH, NAV1,
MTERF4, CCER2, LINS1, HELB, NPHP4, PIM3, SLC39A1, CYB561A3, DOCK6, MINDY2, SPNS1, SLC35A5, QARS1, ZNF8, SPHK1, ZNF513, SIN3A, ESCO2, TAMM41, CDC42, NGRN, LRRC25, PCYOX1, PCGF6, TIMM8B,
CDC6, IMP4, CIMIP4, CCDC90B, MAEA, RNGTT, RTCA, MAPRE2, ST7L, NUP42, GIT1, NOPCHAP1, SLC27A5, CLPX, SCUBE2, TUBD1, SNAI1, ALDH3B1, DDX59, ALKBH7, LCA5, NBPF1, ATP6V1G1, CEP78, ITFG1,
GPBP1L1, CFAP96, ZHX2, KEAP1, CISD3, STARD3, CYB5A, HSPA8, MCF2L, CDC25B, RBM41, ZNF407, TRIM47, NARS2, JMJD6, THUMPD3, PTGS2, GDAP1, ANKRD50, TSGA10, MEIOSIN, EFCAB8, GPNMB, VPS36, MTG1,
DCAF15, RTN3, ENGASE, S100A7A, IGLV11-55, GZMK, RHEX, RAB15, TP53BP1, CSF3R, CHST7, CAAP1, DDHD2, FZD8, FSAF1, DHX38, CLSTN3, RASA1, TEX55, MIGA2, IGKV2-30, UBE2D1, PDCL3, EHBP1L1, SYT5,
CNOT2, ZNF71, CREB3L1, DVL3, CIITA, USP39, RRP12, LDLRAD4, SOCS4, PLXNA2, BCL2L2, GOLGA8A, ATOSB, ACTR1A, RPS6KB2, ARID5A, TRAV9-2, TRIM69, MAP2K6, CES2, ZNF142, PCF11, OPTN, ZBTB26, COA7,
PMAIP1, PAAF1, VAV1, TMEM267, MDM4, CFAP298-TCP10L, ANKS6, SDF2, GPA33, SPAG9, CCNI, POLR1G, MRPL16, RCL1, B2M, ADAM11, RPS20, PSCA, ACTR2, CASP9, GAMT, THUMPD1, PHLDA1, TMEM170A, VDAC3,
GPBP1, KANK2, MRPS35, CNOT6L, CLRN3, CDKAL1, RAP1GAP2, RFFL, KAT8, ZSCAN21, COQ4, PSMD5, WIPI2, METTL4, IER5, PIP5KL1, SMIM20, BTG1, MED8, ZBED8, RAB11FIP3, SLC38A6, PDCD6IP, SYS1, TRMT13,
SPSB2, SLC6A6, TACC1, H1-2, GRK6, LAIR1, ZNF276, SNU13, ANG, GRIFIN, FIS1, NEDD4L, LIPH, ING5, RNF126, SLC35D3, CETN3, GTF2B, SUSD3, SSX2IP, VAMP1, GYS1, SLC46A1, CCDC43, UQCR10,
SSTR1, PPA1, TSLIG1, SMYD2, DNAI1, PDE1A, MFSD1, ELOVL2, METRN, ITGB1, NXPE3, PCLO, DCAF1, RNF216, CORO1C, DENND3, CRISPLD1, ALMS1, ARL5C, ZFYVE28, SETDB1, DEF6, AVPI1, ALDH9A1, ARNT2,
SLC16A6, NPL, ISCU, NSMF, LPXN, FAM8A1, SLC45A4, SEL1L3, KIF23, RAPGEF2, PPIB, CMPK2, CLIP2, EXO1, SLC14A1, RNF6, SPCS1, ABCF2, SRSF7, ZNF221, ST6GAL1, RFC2, MACIR, CNDP2, PRCD,
FCHSD1, SNRPG, C20orf141, NAV2, SPRY4, RPS26, FBXO16, ATF7-NPFF, NOSIP, CRMP1, HMGCL, MED20, PAK1, TTPAL, PAFAH2, FRMD6, ASS1, AUP1, ZNF799, PILRA, ADORA2A, ATP6V0A2, SLC4A8, MRPL9, ZFPL1,
LY96, ZBTB11, SH3TC1, AKAP13, ZNF622, TMEM52, TUSC2, SGTA, TNFRSF11A, SDCBP2, USP9X, NADSYN1, PRKAB1, BAZ1A, RADIL, VWA5A, LY9, KMT5A, H1-10, KRT10, RND3, ACAA2, SSC4D, MPI, KDELR2,
RNASEH2A, SMARCA5, ZFP64, GUCY1A1, DGCR8, VPS52, FAR2, NUMBL, PPP2CA, ZNF740, INTS1, RNF13, RAB5B, FAM124A, RPLP1, ADAMDEC1, DYSF, AGAP3, TEX264, SLC25A23, TXK, CCDC88B, TYSND1, SNX10, SMARCC1,
ZNF256, CD37, MT-ND3, PTTG1IP, PPP5C, MZT2B, RNF39, ARHGAP12, REG4, NEMP2, SLCO4C1, GPHRB, TASOR, PFKL, ATF7IP2, ZNF311, NUB1, TPM1, KLF6, DGCR6L, TRIB3, WDR93, RAE1, MRPL45, HECTD4,
NT5C3A, LRRC45, PPP2CB, DCBLD1, FRMPD1, SF3B2, PTGES2, TRIP13, PCBP1, RTCB, MED22, MSANTD1, SOCS5, DGKQ, FAM228A, RBKS, ARGFX, FXYD6, VPS4B, CHST6, ARHGEF18, PTGES3L, HSD17B6, CEP170B, SLC39A14,
TMEM161B, GLB1L, HPCAL1, TMEM268, PLA2G12A, DCUN1D3, DBN1, TRAK1, SMAD1, ARIH2OS, SP4, LZTS2, NDUFB2, CROCC, AFTPH, BRD2, HGH1, FRS3, LMBRD2, AMPD3, ZBTB43, BPI, PISD, RPL34, RAD21L1,
FRY, PEX11G, HAUS5, PPM1H, CALCRL, ATG4C, ZNF48, NRARP, PIGU, COG3, GTPBP2, ZNF579, ATP6V1D, ABHD8, FBH1, ATP5MJ, MCUB, RNF115, PIAS4, PREX1, MAST2, MRPL35, FOCAD, PPP2R3C, PASK,
TRBV23-1, ZC3HC1, GLIS3, FES, SEPSECS, MGP, CKAP2, USP15, CLIC4, SAP30BP, OTOA, LCP2, C9orf78, IQUB, ARHGEF40, ELP2, RPN2, CBLN3, POLL, COQ8A, NEK11, USP48, CDK6, SRPRA, ZFP69B,
SLC35E3, CD52, AARS1, NBPF26, TNPO1, TRABD, JARID2, UQCC2, SLC7A6, BKGD, TSC22D4, H1-4, MTHFD2, SPATA13, MBLAC2, MAP3K14, LYAR, VPS16, ACACB, TMEM50A, ZDHHC13, HSH2D, GDI2, CHAMP1, AIF1,
MSRB3, SYNJ2, ASPM, RGS3, IL17RE, AUH, GBP5, FAM161B, CFAP97D1, IQSEC1, TRDMT1, SGSH, FBXO45, PLB1, PPIL4, LIPE, FUT8, YWHAE, LEMD2, RARA, ID2, DNPEP, NUP214, PROC, IFITM3,
KIFAP3, SORT1, WDFY2, CCDC102B, SORBS1, ATP13A3, SETDB2, NFIB, CTNNB1, NDUFAF5, DUSP3, LAPTM5, CDR2L, RAB2A, PIGS, DPEP2, PARVG, CIRSR, FBXL4, CTTNBP2NL, MAP3K1, WDR19, APOA5, SSBP1, INPP5F,
SETD1B, HJURP, MDH2, SLC35B4, ESF1, IDS, KLRC4-KLRK1, CRYBG3, EAPP, MUC6, AGO3, C8orf82, CHD8, SCAI, NCBP1, PQBP1, NXPH4, PSMB5, PPAT, NEU1, FAM204A, GPR108, ZNRD2, NHERF4, SPRED2,
ANKEF1, ISG15, MYEOV, DCBLD2, LRRC42, ZNF264, STAB1, C19orf48P, FGFBP3, RANGAP1, PSMB3, FCSK, TES, FZD1, MRPL44, YBEY, RPP30, PAGR1, PMP22, DDX24, SGO2, MTRF1L, SLC30A7, ADGRG7, PCGF1,
TMEM203, IRF2, ZDHHC14, ITPK1, CCL4L1, CYP27C1, MLKL, MEIG1, TRABD2A, ST20, TSPAN4, AKR1B1, PRR7, DHRS4L2, NRG1, EXTL2, RASSF5, ZNF860, BCDIN3D, POLR3H, RILPL2, SLA2, LSM1, ODR4, KCTD5,
RAD54L, EID2, PPIA, TUBA4B, TM2D3, RPH3AL, ZNF664, CALM1, IL9R, ATF4, MTOR, ARHGAP9, C6orf89, A1BG, HMG20B, CPAMD8, FBXL14, LIMS1, RPGRIP1L, MMS22L, CHD2, RPL26, MMADHC, BTBD2, ELF2,
RRP1, SLC24A3, ZC3H18, CLTC, PKNOX1, BTLA, NEK9, ATP11B, NHLRC1, ISG20, LMO2, GRAMD1C, TOR1AIP2, HTR7, ZBTB3, CCDC12, ZNF319, PNPLA7, TK1, SOHLH2, SLC35H1, IRGQ, SSRP1, IL5, DEFA1,
SMIM35, PRR14L, MAP3K11, BIRC6, KMT2A, SP140L, DYM, ETS2, TMEM60, PPP4R2, SH3BGRL3, IFI6, MOSPD2, NR2F6, OXT, CDC42SE1, CEP57, LAP3, PCDHGA4, MYLK3, PARPBP, BATF, TMEM14B, LRRC34, MALRD1,
NPTN, GSTCD, EARS2, TM7SF3, RAB28, SLC60A2, MTSS1, CDC37, FGR, SEZ6, NIPBL, PRDM10, MPZL3, PCSK7, FRMD8, AP3M2, HSD17B10, BRME1, EHD1, PPFIA3, ESRP2, DENND2A, JAK3, RERE, SLC1A3,
PEX7, ARL11, PFDN2, PIGN, NPEPL1, LYPD5, CAMSAP1, ODAD4, CDCA2, PRAM1, SNX30, FIP1L1, CEP290, PCGF5, LCOR, DEAF1, SPATC1L, ELOVL6, EIF4EBP3, HS2ST1, ANPEP, ZNF443, PYCR3, CCDC150, ZNF697,
UCK2, EIF2AK4, STYXL2, CPSF3, ADAM32, MTHFD2L, XRN2, COPG1, LYRM4, TRPM2, DNAJB12, PIK3R2, GPR132, LRRC40, CISH, NGEF, ATP6V1E2, AGR2, AKR1D1, SMAD6, BMS1, THG1L, NOTCH2, CD46, FCGR2A,
ARL2-SNX15, STRN, TTC4, ZNF487, CTR9, CORO2A, AHCY, MPC1, ARHGAP32, LZTR1, PYURF, BOP1, DPP9, ZDHHC21, SEC63, SYCE1L, BORCS5, PSMC6, NCBP2, RNF167, MZB1, GSDMD, ADAM9, PSD3, MESP1,
ZNF627, GFM2, TUT7, TFPI2, PRUNE2, SIGIRR, EMC8, ANKUB1, PARG, POMZP3, EML3, CDK8, PTPRZ1, ASPH, OLFML2B, RAB3D, SLC38A10, MAGOHB, RAB14, RNF44, HSPA1L, GMPR2, HEY2, CFAP298, RPS17,
MAN2B2, ABCF3, ANKDD1B, MIDEAS, FAM120AOS, HAS3, ADAMTS17, TRPT1, TNFRSF8, S100A8, EIF2D, ATP5F1E, POLQ, PPIL6, QPRT, CEP19, H2AC6, AP3S2, QTRT1, BZW1, RIC1, IER2, POGK, UBR1, UBAC2,
ARHGAP33, RSBN1, SCAF11, KDM3A, TMEM182, BAP1, ORC4, NKAIN4, TSPAN10, LMBR1, SUCLG1, ATXN7L3B, ZNF225, IL15RA, SEMA4F, IER3, FGFR4, C11orf91, KLHL24, AQP6, GLMN, SLC28A1, CHMP1A, TULP3, DAND5,
CCT2, TOP2B, KCNK5, PAPOLA, ABCA7, COPB1, FERMT1, GAREM1, CDIPT, PWWP2A, SIRT4, STK3, FAM229A, MRPL40, PTPN22, SRSF10, BST2, ZYG11B, CNPY2, NUP107, LXN, FNDC3B, CIZ1, RPL13A, LTAP1,
NT5DC3, RAMP1, TUBB6, KHDRBS1, CFAP68, CENPP, CCL5, USF1, TNFRSF14, AP2A2, NDUFA11, RAB5IF, C18orf21, TAF1A, MYO9A, ZNF511-PRAP1, PCGF3, RHPN1, RDM1, GH1, ZNF609, TATDN2, PKP3, IFIH1, SETBP1,
ENTPD5, CAPN10, SORBS3, GLCE, QKI, GNA13, TNFSF8, PSMA1, GGPS1, GNB1L, GOLIM4, FCHO1, PLS1, SPAG5, AHCYL1, ZNF138, KIAA1549, PXT1, MYCBP, GABARAPL1, EIF1AD, TDG, MRPL13, BRD8, CLPSL1,
SLC39A7, POP1, EEIG1, CERT1, ZNF843, SLC61A1, DHX34, WHAMM, AKAP6, DLGAP5, C1RL, AHCYL2, ABCD4, TAF15, FOXP1, CRYL1, PPT1, EGFR, USP36, MTLN, WDR46, BTAF1, SEMA6C, CCDC169, TBR1,
PIAS2, CEP83, SPTBN4, EYA2, C1orf74, L3HYPDH, PRPF4, AGAP2, CAPRIN2, DKC1, GABARAP, ANKRD34A, MT-ND4, PRNT, HEBP1, CERCAM, MAML3, USPL1, PHF7, FAM185A, BTN2A2, MARVELD1, EIF3L, ACTG1, RTN1,
TBC1D32, THYN1, IKZF3, FBXL3, IL6R, ZNF514, DDX56, HRK, YTHDC2, GOSR1, MGMT, BCL11B, PTGR3, MBD2, SEMA4D, ZNF439, CACYBP, EZH2, PIK3AP1, RFLNA, PLA1A, NEDD9, RCAN1, SIAH2, LRRC8C,
ERG28, SLC9A9, KBTBD4, SLC25A19, HYCC2, ING4, TELO2, JMJD1C, ANKS1A, MGAT5, AGTRAP, CNN2, TCF7L1, CCNJL, CSF2RA, TBC1D30, DDX19B, ZNF431, NEURL2, RSPH3, MS4A7, POT1, TTC5, CAMTA1, SMPD1,
SLC2A5, FDFT1, NUBP1, SLC35B1, SRRD, PARP4, C2orf69, ERICH6, SRRM5, DUSP10, CEBPZ, RNF19A, LRP2BP, PANK1, SUPT3H, SLC16A3, ANGEL2, ARFGEF1, SMARCAL1, ADRM1, WDR5, TAS2R14, RTN4IP1, TUBB4B, MAP3K8,
SF3A2, CIBAR1, TGFBRAP1, HDAC4, SAXO6, NUDT9, CCDC167, MAT2A, ZNF581, SERF2, SLC44A3, ANKRD52, SLC3A2, MINDY4, ARRDC1, SLC38A9, GIMAP1, TTC9, GNG2, PLPBP, TRAM1, P2RX6, ZNF211, BICRA, MNAT1,
SLC51A, ABITRAM, RPS7, RECQL, S100A5, TMEM138, EPS15L1, THEM4, ZDHHC3, SPTAN1, CUEDC1, FLYWCH2, PRADC1, MTUS1, SYT12, CLEC4A, NCBP2AS2, SQLE, FAF2, CFAP44, SUPT5H, CD300LD, COMMD2, ZKSCAN4, SNX27,
FAM111B, STK24, PPARA, TMEM26, COX6B2, RSL24D1, USP4, MECOM, TNRC6C, CALR, HSPA1B, GMNC, SIVA1, SGF29, KLHL26, GNPAT, MARCHF7, WDR70, SH3RF1, NTMT1, HGD, B4GAT1, NDUFC2, AARSD1, RIOK2,
S100A9, ALG6, TAF1D, MEGF8, PCMTD2, NDFIP2, PEX3, CTNNBIP1, RIN2, WIPI1, EXOSC3, PIGC, SUCLA2, KCTD17, MON2, LRRC37A3, NPIPB2, ADPRS, ANP32E, CDC25C, PDXK, AAK1, C1orf122, TOM1, MRPS15,
CIROZ, ANAPC2, SDHAF3, ULBP1, FLYWCH1, DDX20, ZNF227, MTDH, EHD3, MAPKAP1, GAS7, C16orf95, ARC, CD300A, RNF130, SHISA8, KRTCAP3, COL1A1, HMGXB4, ZNF575, PRKCZ, TJAP1, PRRG2, IRF6, SRGAP2B,
FLOT1, TWF1, DMWD, CIT, INSL6, INO80B, HAUS1, RCC2, COMMD6, HAT1, RNASEH2C, FLT3LG, ASB1, JTB, DNAJC8, C11orf24, LIX1L, TRAF3IP3, NIN, TPRKB, GTF2E2, C5orf24, SELPLG, RILP, BOD1,
ERLEC1, INTU, OLIG2, ZFTRAF1, ERP44, TCN1, PCYT1A, GSTO2, SNRPD3, PIGK, HES6, KCNIP1, SH3RF3, GRB10, YTHDF3, MAST1, THAP12, FAM114A2, EHF, COX7A2L, FARP2, TMEM256-PLSCR3, JAML, BCL3, RAPGEF4,
CENPS, COX18, RASAL3, SCTR, SMO, TRIM34, EIF2S3, SCCPDH, SACM1L, MVB12A, CREBZF, SERPINI1, RARS1, RCOR1, DHRS13, TMTC2, GAR1, ADGRG5, BMP8A, CTC1, GTF3C4, KIAA0232, KCTD21, LILRA2, MRPL39,
ZNF318, SUV39H1, HNRNPR, RBX1, ZNF763, EIF4G1, AREL1, KIFBP, WDR5B, TNFSF10, SNRK, PPP1R21, CDC7, SNX11, HPGD, RHBDL3, FAM149B1, USO1, LMO7, TBC1D13, TLE3, SRGAP3, OXR1, DNAJC1, LTC4S,
G6PC3, GPHN, NFKBIA, RAD52, MON1A, ITSN1, TMIGD2, UFC1, AP1AR, RNPEP, C22orf39, TNFRSF10B, WASL, HNRNPK, PPM1M, TMEM237, TAPT1, DROSHA, PODXL, AVIL, TRIP6, RPL28, EFTUD2, BACE1, SPINK4,
ALG10B, ATRIP, APOM, CCDC40, IQCN, TBXAS1, ZNF316, BRMS1, BSG, WASF2, GLS, CHCHD10, CIBAR2, SEC24A, KBTBD2, COX15, YJU2B, SMAP2, UBE2N, HARS2, RABAC1, TRMT2A, ABCG2, POLE, FUZ,
SEC62, MAP3K6, DDX60, FAM217B, RNF144A, UBQLN4, BTN2A1, MSH2, DRAM2, FAM76B, TNFSF9, ADAMTSL5, PEX5, THOC5, CACFD1, FXN, FAM199X, BRD7, SREK1IP1, ZNF700, MGST3, F2R, CHST2, PDIK1L, ARHGAP21,
SLC25A20, TFAM, IGF2R, SPCS2, COMMD3, ABCA2, ZBTB49, TMED8, OSBPL8, UBE2V2, PRR15L, ATXN10, NRDC, CNPPD1, MED13L, BRI3, SLC12A4, NEUROG2, FBLN7, PKP1, RALY, MYH9, NR4A2, ZNHIT1, KATNIP,
MFSD11, FAM177A1, PACC1, FAM216A, C1orf87, TGS1, COQ2, PLAAT5, ZNF674, KDM8, PRKAG2, TOPORS, PLAU, MUC12, PPFIA1, NANP, ASGR2, TFDP2, CPA3, MINK1, GLIPR2, C19orf47, NAPEPLD, NRL, DNAI7,
COPS7A, PTPN23, HDGF, ARHGAP26, RGS20, SPOP, EPS15, PPP1CC, VSNL1, IFT172, SLC2A14, CCNY, RBMS1, ITK, BAG4, MICU2, SCG3, ITGA2, IFT122, APBB1, PSMD9, METTL18, GADD45B, PRKCI, PCDHA2,
VPS50, EIF1, SNX22, IMMT, STAT6, PRKCB, ANKRD12, SPRYD3, LRR1, SECTM1, RPS6KA4, HACD1, PTPN13, STMN3, DNAAF8, CSTF2T, CSRP1, ZDHHC4, RXFP4, USF3, COX7C, CD93, TVP23C, TBL1X, ZNF106,
CD244, ZNF57, ANK3, NIBAN2, STARD3NL, MRPL1, COXFA4L3, ADPGK, ZMAT2, APOBEC3D, HRH1, KNTC1, EXOSC10, CTTNBP2, UQCC5, ATP5F1A, BIN2, THEM6, CWC25, XRCC5, ARLN, RUNDC3A, TMEM14C, MPHOSPH10, NEDD1,
OAZ3, ZNF675, DBNDD2, AGPS, KRTCAP2, GLTP, CD19, NIPSNAP2, CCNB3, RBM22, BTF3L4, MPPE1, SLC2A2, H2AC7, NMD3, IPO5, TUT1, KCNAB1, DICER1, HACD3, PRPSAP2, SKA2, PCDH7, GRAMD2B, PPT2,
PPARG, HAUS3, BAHCC1, MRGBP, ZNF217, ARSG, SLC35E2A, AK3, LRRC8D, PLEKHA4, PCNP, SERPINH1, VIRMA, RMI2, KRABD2, YIPF1, SRP68, HMGB1, ETV4, USP13, FZD5, PRSS36, SCARB1, BCL6B, BBC3,
C8orf44, TPD52L2, ASB7, SMU1, NDC80, MEOX1, NETO2, CD6, TTC7A, BRMS1L, KAT7, LCK, ACSM3, RFTN1, ELOF1, ECT2, BID, BOD1L1, OXER1, MOB3A, SDK1, SPATA20, CDKL3, ZNF550, DEK,
LSM5, HP1BP3, PTPN12, SH2D5, PDE8A, KLF5, ABCC11, PTPA, MYO10, CUTC, JPH1, UBTF, PLEKHB2, ARSB, AFF1, TMEM71, PFN1, ZNF891, ADAMTS3, USP14, UBXN7, RIC8B, CLCN6, MAN2C1, PNPLA1,
TYW1, TLCD4, IFT70B, GSTK1, ZDHHC5, YIF1B, RASA3, WBP11, FAM171A2, FAH, CHTF18, RPL23, CCDC125, ARB2A, SRP19, EXOC8, SLC25A21, LGI4, ANAPC15, SPRED1, CCL24, SNX25, WDR11, ZNF473, DHRSX,
ABHD13, TGM2, JRK, BLOC1S6, UBN2, RB1CC1, EIF2B4, PSTPIP2, TWIST1, NDOR1, MOSMO, SETD7, ORC2, ARFGAP2, CCT6A, CAB39L, RMND5B, AK7, MINPP1, BAG3, SLC30A6, AOAH, DRC7, PIP5K1B, DNM1,
MRPL30, IMMP1L, DYNLL1, MCU, MRPL32, PSMD3, RREB1, SRR, GTF2H3, ADPRM, SRCIN1, COMMD3-BMI1, TSNAXIP1, DLX2, ATP6V1H, CDC16, MASP1, TM2D2, POGLUT2, SNURF, CDK13, ZNRF3, TRIM36, APPL2, ZSCAN2,
ZAN, HID1, MRPL2, PSMA5, CCT4, B4GALT1, RPS15A, PDGFB, PABIR2, ARHGDIB, RGS19, CLK2, SEH1L, SNX33, INKA2, GCA, TMEM54, UBALD2, NOC2L, TFEC, GNPDA2, VPS37C, PLK2, RAD51, DNAH6,
VCF2, FHL3, CEP20, XRCC3, SCAPER, HIRIP3, ZWINT, PSD4, STOX1, SNRNP40, DTWD2, VPS25, PPP1R7, ITLN2, SLC9A8, NEK8, ZFP41, KBTBD8, ZNF3, ST8SIA5, NBPF3, HOXB3, VLDLR, H2AC12, MTA3,
DYNC1I2, NTPCR, SYS1-DBNDD2, UNC50, ATG101, WNT10B, REX1BD, ZMAT3, PABPC4, DUT, SMIM13, CYRIB, DAPK1, MMEL1, ARPC4-TTLL3, B4GALT6, LYPD1, ZBTB12, CREM, ZNF583, LEPR, NARF, CNN1, MTMR3, TMEM33,
RRN3, NEDD8-MDP1, PRR5-ARHGAP8, HERC5, ERMP1, CDYL, GRPEL2, DHTKD1, PHKG2, MIOS, REXO5, RTEL1-TNFRSF6B, CYBA, PCCB, CD59, RPP25L, SLC35A1, BBX, IMMP2L, ERBB3, ODC1, TSKU, SOD2, IL19, CPPED1,
DERL3, SHFL, CDH22, CMTR1, LSM2, NLE1, CEPT1, RBM42, ADSS1, AAAS, SFMBT2, C1GALT1C1, SINHCAF, MEPCE, SEPTIN1, C6orf52, CLNS1A, CASC3, ZBTB1, RARS2, ZNF570, RAB43, IL10RA, CUX1, MIB1,
GOT2, MAST3, TCN2, MGME1, ZNF335, TRGV5, FAM229B, MED21, FAM219B, IFT22, TDRKH, DGLUCY, P4HA2, CCND3, BORCS7, SMAD7, GPX2, MTBP, ELP6, PHF13, ZNF519, IRF7, TRBV9, AJUBA, SAAL1,
TSFM, CCT7, TBC1D31, GCLC, PLAGL1, TNNC2, NRN1, TMEM178A, ISOC2, CTDSP1, E2F5, GSTZ1, CCDC107, TERF2IP, DEPDC1, MT-ND2, TTC39B, CDC42SE2, CSTB, ZAR1L, NXF1, NICOL1, ARID1A, NOL8, SEC16A,
CCDC196, COL14A1, FLI1, IFT88, C5orf47, CDK10, MARCHF3, LMNTD2, ZNF213, DENND6B, ADAM15, CDK16, RANBP2, RCBTB2, CBFA2T3, ICA1, TMEM65, ZNF546, CGN, INS, ZGPAT, HLA-DMA, FBXL9P, BLZF1, PRMT2IP,
RUBCN, ZNF671, KCNA6, H2AC11, FGD2, PPA2, JAM3, GIPC1, METTL6, LRP11, EIF4A2, NECTIN1, MNS1, TNK2, RBM17, APOL6, KCNN4, ASAH1, GOLPH3, CCAR2, THAP7, URGCP, TALDO1, CMTM4, DISC1,
STK4, ACSL4, SEC22C, MTAP, SLC27A4, CCDC77, MND1, ANKRD26, CTBS, AKNA, TUBG2, MAPK3, SNX6, HARBI1, GSDMC, AGL, SRF, HMGN4, FAU, APCS, NEK4, F12, CDKN1A, MAP6D1, DMAP1,
FAM182B, NKAPD1, ENDOD1, TTLL1, WARS2, SPG21, NCK2, NQO1, ALDH16A1, FBXO42, ANO1, DDIT3, ASF1B, CTNNA1, DIABLO, ZNF292, UHRF2, PIH1D2, LMF2, HLA-DMB, CCNT2, ITIH1, TIPARP, ARSK, SNX29,
BBIP1, PRKCSH, SLC7A6OS, LRRC71, TMEM242, HDLBP, FNBP1L, CDPF1, PPID, NFXL1, GAL3ST3, FAS, FFAR3, TMC8, ZNF865, SLC4A5, SLC25A40, FGD1, MTCH2, SEMA3D, NPHS1, ARMC6, ARMC2, BARHL1, TBC1D4,
CLK3, GPR180, PHC2, EOLA1, RBM23, PPARGC1A, PAQR5, NIBAN1, PHF20L1, GLA, MRPL27, PDE1C, TMED3, ME2, CD300LF, UBE2R2, IGLV1-51, TMEM120B, TFDP1, MDM2, RAET1E, SZRD1, CLIP1, PTS, CA2,
RAB8B, C1D, POGZ, C19orf53, KLHL17, GLS2, RIDA, CNBP, GLOD4, KATNBL1, TNFSF4, MATCAP2, RBM45, TPRG1L, RPP14, EEF1E1-BLOC1S5, PIGZ, FANCI, PXYLP1, NLRP2, PPP2R5C, PPP2R5B, TRA2A, TSC2, RAB1A,
ADAMTSL4, RABGAP1, TMEM39B, UBP1, ZFHX4, ADCY1, ORC5, PRH1, GLIPR1, CHPF, RRBP1, ERLIN1, SPATA4, RPL10A, PPP1R16B, CDKL1, NMRAL1, SEZ6L, SSNA1, PPP4R3B, PPOX, CAMTA2, SPIRE1, ACP5, LZTFL1,
CDKN2AIP, PTGER4, TMBIM4, DCUN1D4, DENND2B, TIFA, EXOSC1, ANO6, NUP93, PPP2R1B, LYPD3, SAMTOR, ENTPD1, PJA2, CBX5, PIP4P2, PPIG, GJC3, SNAPC5, IFNAR2, PNKP, SMIM15, SLC25A15, HYAL3, NAT10
